Organism: Homo sapiens
Source: Harmonizome dataset GO Biological Process Annotations 2025
Set type: biological process
Association: gene-biological process associations from curated gene annotations
Measurement: association by literature curation

Genes (28):
- CCDC39 (coiled-coil domain 39 molecular ruler complex subunit)
- CFAP54 (cilia and flagella associated protein 54)
- DNAAF2 (dynein axonemal assembly factor 2)
- DNAH1 (dynein axonemal heavy chain 1)
- DNAH10 (dynein axonemal heavy chain 10)
- DNAH11 (dynein axonemal heavy chain 11)
- DNAH14 (dynein axonemal heavy chain 14)
- DNAH17 (dynein axonemal heavy chain 17)
- DNAH2 (dynein axonemal heavy chain 2)
- DNAH3 (dynein axonemal heavy chain 3)
- DNAH5 (dynein axonemal heavy chain 5)
- DNAH6 (dynein axonemal heavy chain 6)
- DNAH7 (dynein axonemal heavy chain 7)
- DNAH8 (dynein axonemal heavy chain 8)
- DNAH9 (dynein axonemal heavy chain 9)
- DNAI3 (dynein axonemal intermediate chain 3)
- DRC1 (dynein regulatory complex subunit 1)
- DRC2 (dynein regulatory complex subunit 2)
- DRC4 (dynein regulatory complex subunit 4)
- DYNC2H1 (dynein cytoplasmic 2 heavy chain 1)
- EFHC1 (EF-hand domain containing 1)
- RFX3 (regulatory factor X3)
- RSPH9 (radial spoke head component 9)
- TEKT1 (tektin 1)
- TEKT2 (tektin 2)
- TEKT3 (tektin 3)
- TEKT4 (tektin 4)
- TEKT5 (tektin 5)

Gene set: cilium-dependent cell motility
Cell motility due to the motion of one or more eukaryotic cilia. A eukaryotic cilium is a specialized organelle that consists of a filiform extrusion of the cell surface. Each cilium is bounded by an extrusion of the cytoplasmic (plasma) membrane, and contains a regular longitudinal array of microtubules, anchored basally in a centriole. (Gene Ontology, GO_0060285)
Link: http://amigo.geneontology.org/amigo/term/GO:0060285
